Organism: Drosophila melanogaster
Source: FlyEnrichr library GO Biological Process 2018
Set type: genes annotated to a Gene Ontology biological process

Genes (108):
- Gr93d (Gustatory receptor 93d)
- Gr32a (Gustatory receptor 32a)
- ss (spineless)
- per (period)
- Gr33a (Gustatory receptor 33a)
- Gr23a (Gustatory receptor 23a)
- Gr10a (Gustatory receptor 10a)
- Gr59b (Gustatory receptor 59b)
- jhamt (juvenile hormone acid methyltransferase)
- Btk (Bruton tyrosine kinase)
- Gr39b (Gustatory receptor 39b)
- dnc (dunce)
- Gr93b (Gustatory receptor 93b)
- egh (egghead)
- 5-HT7 (5-hydroxytryptamine (serotonin) receptor 7)
- Gr59f (Gustatory receptor 59f)
- Gr21a (Gustatory receptor 21a)
- Gr36c (Gustatory receptor 36c)
- Or67d (Odorant receptor 67d)
- Gr47b (Gustatory receptor 47b)
- Gr92a (Gustatory receptor 92a)
- Gr57a (Gustatory receptor 57a)
- Gr93a (Gustatory receptor 93a)
- lov (jim lovell)
- Gr98a (Gustatory receptor 98a)
- Ddc (Dopa decarboxylase)
- TfAP-2 (Transcription factor AP-2)
- Gr8a (Gustatory receptor 8a)
- Tbh (Tyramine beta hydroxylase)
- tko (technical knockout)
- dsf (dissatisfaction)
- ple (pale)
- Gr59c (Gustatory receptor 59c)
- Fad2 (Fad2)
- Gr98c (Gustatory receptor 98c)
- Gr22a (Gustatory receptor 22a)
- Gr9a (Gustatory receptor 9a)
- Gr58b (Gustatory receptor 58b)
- Est-6 (Esterase 6)
- Gr98b (Gustatory receptor 98b)
- Gr22e (Gustatory receptor 22e)
- dlg1 (discs large 1)
- ppk25 (pickpocket 25)
- Gr22b (Gustatory receptor 22b)
- Gr22f (Gustatory receptor 22f)
- dsx (doublesex)
- Gr98d (Gustatory receptor 98d)
- fru (fruitless)
- to (takeout)
- btv (beethoven)
- rut (rutabaga)
- Gr63a (Gustatory receptor 63a)
- Gr10b (Gustatory receptor 10b)
- Adar (Adenosine deaminase acting on RNA)
- Gr22d (Gustatory receptor 22d)
- Gr93c (Gustatory receptor 93c)
- ppk23 (pickpocket 23)
- Pal1 (Peptidyl-alpha-hydroxyglycine-alpha-amidating lyase 1)
- CheB42a (Chemosensory protein B 42a)
- Gr36a (Gustatory receptor 36a)
- Gr59e (Gustatory receptor 59e)
- Gr39a (Gustatory receptor 39a)
- twz (tiwaz)
- Sh (Shaker)
- retn (retained)
- fne (found in neurons)
- Poxn (Pox neuro)
- spin (spinster)
- Gr66a (Gustatory receptor 66a)
- Syn (Synapsin)
- Gr59d (Gustatory receptor 59d)
- Gr2a (Gustatory receptor 2a)
- Nrg (Neuroglian)
- cac (cacophony)
- Gr59a (Gustatory receptor 59a)
- CASK (CASK)
- Gr28a (Gustatory receptor 28a)
- Gr77a (Gustatory receptor 77a)
- shep (alan shepard)
- CaMKII (Calcium/calmodulin-dependent protein kinase II)
- Gr36b (Gustatory receptor 36b)
- pros (prospero)
- Gr43a (Gustatory receptor 43a)
- eloF (elongase F)
- Gr68a (Gustatory receptor 68a)
- Ir84a (Ionotropic receptor 84a)
- mil (milkah)
- Gr94a (Gustatory receptor 94a)
- lush (lush)
- gb (genderblind)
- hec (hector)
- Gr28b (Gustatory receptor 28b)
- 5-HT1A (5-hydroxytryptamine (serotonin) receptor 1A)
- amn (amnesiac)
- ppk29 (pickpocket 29)
- eag (ether a go-go)
- Oamb (Octopamine receptor in mushroom bodies)
- Ktl (Kctd12-like)
- w (white)
- Gr58a (Gustatory receptor 58a)
- mGluR (metabotropic Glutamate Receptor)
- Gr22c (Gustatory receptor 22c)
- NPF (neuropeptide F)
- pain (painless)
- orb2 (orb2)
- Gr97a (Gustatory receptor 97a)
- qtc (quick-to-court)
- Fmr1 (Fragile X messenger ribonucleoprotein 1)

Gene set: courtship behavior (GO:0007619)
